environmentally induced asthma
Mus musculus, Rat Genome Database disease ontology annotations

An intrinsic asthma that is characterized by exposure to tobacco smoke and other inflammatory gases or particulate matter.

Identifier: DOID:0080819
Synonyms: environment-induced asthma; irritant asthma
Parent terms: is a intrinsic asthma
Child terms with annotated genes: occupational asthma (16)
Evidence codes: IEP expression pattern; IMP mutant phenotype

Genes annotated directly (5):
- Il13 (interleukin 13): IEP PMID:28102732
- Ngf (nerve growth factor): IEP PMID:28102732
- Tac1 (tachykinin 1): IEP PMID:28102732
- Trpa1 (transient receptor potential cation channel, subfamily A, member 1): IEP PMID:28102732 | treatment, IMP PMID:31281589
- Trpv1 (transient receptor potential cation channel, subfamily V, member 1): IEP PMID:28102732 | treatment, IMP PMID:31281589

Further genes annotated to more specific terms (16):
Ctnna3, Tenm3, Ager, Ptgs2, Prkd1, Prkca, Pla2g4a, Ptgs1, Cdh17, H2-Oa, H2-T23, Herc2, Tgfb1, Tnf, H2-M2, Gc
